# Decreased Cochlear Hair Cell Number MP:0004408

Organism: Mus musculus
Source: Enrichr library MGI Mammalian Phenotype Level 4 2024
Set type: genes associated with a phenotype
Resource: http://www.informatics.jax.org/

Genes (10):
Atp2b2, Cdc14a, Cdh23, Fgf20, Igf1r, Mir96, Myo3a, Naglu, Slc26a4, Whrn
